# cell periphery (GO:0071944)

Organism: Homo sapiens
Source: miEAA, GO Annotations indirect mature

microRNAs (799):
hsa-let-7a-3p, hsa-let-7a-5p, hsa-let-7b-3p, hsa-let-7b-5p, hsa-let-7c-3p, hsa-let-7c-5p, hsa-let-7d-5p, hsa-let-7e-5p, hsa-let-7f-1-3p, hsa-let-7f-5p, hsa-let-7g-5p, hsa-let-7i-5p, hsa-miR-1-3p, hsa-miR-101-3p, hsa-miR-106b-3p, hsa-miR-107, hsa-miR-10a-5p, hsa-miR-1178-3p, hsa-miR-1180-3p, hsa-miR-1183, hsa-miR-1205, hsa-miR-1207-5p, hsa-miR-122-5p, hsa-miR-1224-3p, hsa-miR-1225-3p,
hsa-miR-1226-3p, hsa-miR-1226-5p, hsa-miR-1227-5p, hsa-miR-1228-5p, hsa-miR-1229-3p, hsa-miR-122b-5p, hsa-miR-1233-3p, hsa-miR-1233-5p, hsa-miR-1237-3p, hsa-miR-1237-5p, hsa-miR-124-3p, hsa-miR-1244, hsa-miR-1247-3p, hsa-miR-1248, hsa-miR-1249-5p, hsa-miR-1251-3p, hsa-miR-1252-3p, hsa-miR-1252-5p, hsa-miR-1255a, hsa-miR-1255b-5p, hsa-miR-1257, hsa-miR-125a-3p, hsa-miR-125a-5p, hsa-miR-125b-5p, hsa-miR-1267,
hsa-miR-127-5p, hsa-miR-1273h-5p, hsa-miR-1275, hsa-miR-128-1-5p, hsa-miR-128-2-5p, hsa-miR-128-3p, hsa-miR-1286, hsa-miR-1287-5p, hsa-miR-1292-3p, hsa-miR-1294, hsa-miR-1296-3p, hsa-miR-1299, hsa-miR-1304-3p, hsa-miR-1305, hsa-miR-130b-3p, hsa-miR-1321, hsa-miR-133a-3p, hsa-miR-133a-5p, hsa-miR-133b, hsa-miR-134-5p, hsa-miR-1343-5p, hsa-miR-136-3p, hsa-miR-136-5p, hsa-miR-141-3p, hsa-miR-142-3p,
hsa-miR-143-3p, hsa-miR-143-5p, hsa-miR-144-3p, hsa-miR-144-5p, hsa-miR-145-3p, hsa-miR-146a-3p, hsa-miR-146a-5p, hsa-miR-146b-5p, hsa-miR-147a, hsa-miR-148a-3p, hsa-miR-148b-3p, hsa-miR-149-3p, hsa-miR-149-5p, hsa-miR-150-3p, hsa-miR-155-5p, hsa-miR-15a-5p, hsa-miR-15b-5p, hsa-miR-16-5p, hsa-miR-17-5p, hsa-miR-181a-5p, hsa-miR-181b-2-3p, hsa-miR-181b-3p, hsa-miR-1825, hsa-miR-1827, hsa-miR-183-3p,
hsa-miR-183-5p, hsa-miR-184, hsa-miR-185-5p, hsa-miR-186-3p, hsa-miR-186-5p, hsa-miR-18a-3p, hsa-miR-18a-5p, hsa-miR-1909-3p, hsa-miR-190a-3p, hsa-miR-1910-3p, hsa-miR-1914-3p, hsa-miR-1915-3p, hsa-miR-192-5p, hsa-miR-193b-3p, hsa-miR-193b-5p, hsa-miR-195-5p, hsa-miR-196a-5p, hsa-miR-196b-5p, hsa-miR-197-3p, hsa-miR-199a-3p, hsa-miR-199a-5p, hsa-miR-199b-3p, hsa-miR-199b-5p, hsa-miR-19a-3p, hsa-miR-19b-3p,
hsa-miR-200a-3p, hsa-miR-200a-5p, hsa-miR-200b-3p, hsa-miR-200b-5p, hsa-miR-200c-3p, hsa-miR-202-3p, hsa-miR-203a-3p, hsa-miR-203b-3p, hsa-miR-204-5p, hsa-miR-205-5p, hsa-miR-2054, hsa-miR-208a-5p, hsa-miR-208b-5p, hsa-miR-21-5p, hsa-miR-211-5p, hsa-miR-2113, hsa-miR-2115-5p, hsa-miR-212-5p, hsa-miR-214-3p, hsa-miR-215-5p, hsa-miR-218-5p, hsa-miR-221-3p, hsa-miR-222-3p, hsa-miR-224-5p, hsa-miR-2276-5p,
hsa-miR-2277-3p, hsa-miR-2278, hsa-miR-2355-5p, hsa-miR-24-3p, hsa-miR-2467-3p, hsa-miR-2467-5p, hsa-miR-25-3p, hsa-miR-25-5p, hsa-miR-2682-5p, hsa-miR-26b-5p, hsa-miR-27a-3p, hsa-miR-2861, hsa-miR-298, hsa-miR-300, hsa-miR-30a-5p, hsa-miR-30b-3p, hsa-miR-30c-1-3p, hsa-miR-30c-2-3p, hsa-miR-31-3p, hsa-miR-31-5p, hsa-miR-3116, hsa-miR-3118, hsa-miR-3120-5p, hsa-miR-3121-5p, hsa-miR-3122,
hsa-miR-3126-5p, hsa-miR-3135a, hsa-miR-3135b, hsa-miR-3144-3p, hsa-miR-3144-5p, hsa-miR-3148, hsa-miR-3150b-3p, hsa-miR-3151-5p, hsa-miR-3152-3p, hsa-miR-3154, hsa-miR-3155a, hsa-miR-3155b, hsa-miR-3156-5p, hsa-miR-3157-5p, hsa-miR-3160-3p, hsa-miR-3161, hsa-miR-3162-3p, hsa-miR-3163, hsa-miR-3165, hsa-miR-3170, hsa-miR-3173-3p, hsa-miR-3174, hsa-miR-3175, hsa-miR-3176, hsa-miR-3177-5p,
hsa-miR-3178, hsa-miR-3179, hsa-miR-3183, hsa-miR-3185, hsa-miR-3187-3p, hsa-miR-3190-5p, hsa-miR-3191-3p, hsa-miR-3191-5p, hsa-miR-3194-5p, hsa-miR-3195, hsa-miR-32-5p, hsa-miR-320a-3p, hsa-miR-320c, hsa-miR-324-3p, hsa-miR-326, hsa-miR-328-3p, hsa-miR-328-5p, hsa-miR-329-3p, hsa-miR-330-5p, hsa-miR-331-3p, hsa-miR-331-5p, hsa-miR-335-5p, hsa-miR-338-3p, hsa-miR-33a-3p, hsa-miR-340-5p,
hsa-miR-342-3p, hsa-miR-345-3p, hsa-miR-34a-3p, hsa-miR-34a-5p, hsa-miR-34b-3p, hsa-miR-34b-5p, hsa-miR-34c-3p, hsa-miR-3606-3p, hsa-miR-361-3p, hsa-miR-3612, hsa-miR-3613-3p, hsa-miR-3614-5p, hsa-miR-362-3p, hsa-miR-3622a-5p, hsa-miR-3622b-5p, hsa-miR-363-3p, hsa-miR-363-5p, hsa-miR-3646, hsa-miR-3652, hsa-miR-3659, hsa-miR-365a-3p, hsa-miR-3660, hsa-miR-3661, hsa-miR-3662, hsa-miR-3663-5p,
hsa-miR-3667-3p, hsa-miR-367-3p, hsa-miR-367-5p, hsa-miR-3677-5p, hsa-miR-3678-3p, hsa-miR-3679-3p, hsa-miR-3682-3p, hsa-miR-3688-3p, hsa-miR-3688-5p, hsa-miR-3689a-3p, hsa-miR-3689b-3p, hsa-miR-3689c, hsa-miR-3689d, hsa-miR-3691-5p, hsa-miR-370-3p, hsa-miR-375-3p, hsa-miR-377-5p, hsa-miR-378a-5p, hsa-miR-378j, hsa-miR-381-3p, hsa-miR-3911, hsa-miR-3913-5p, hsa-miR-3924, hsa-miR-3928-3p, hsa-miR-3929,
hsa-miR-3934-3p, hsa-miR-3934-5p, hsa-miR-3936, hsa-miR-3941, hsa-miR-3973, hsa-miR-3978, hsa-miR-409-3p, hsa-miR-410-3p, hsa-miR-412-3p, hsa-miR-423-5p, hsa-miR-424-5p, hsa-miR-425-5p, hsa-miR-4251, hsa-miR-4254, hsa-miR-4255, hsa-miR-4256, hsa-miR-4257, hsa-miR-4258, hsa-miR-4259, hsa-miR-4266, hsa-miR-4268, hsa-miR-4269, hsa-miR-4270, hsa-miR-4276, hsa-miR-4282,
hsa-miR-4285, hsa-miR-4287, hsa-miR-4292, hsa-miR-4294, hsa-miR-4300, hsa-miR-4308, hsa-miR-4313, hsa-miR-432-3p, hsa-miR-4323, hsa-miR-4325, hsa-miR-433-5p, hsa-miR-4418, hsa-miR-4420, hsa-miR-4423-3p, hsa-miR-4423-5p, hsa-miR-4424, hsa-miR-4430, hsa-miR-4433a-3p, hsa-miR-4433a-5p, hsa-miR-4433b-3p, hsa-miR-4433b-5p, hsa-miR-4434, hsa-miR-4435, hsa-miR-4438, hsa-miR-4441,
hsa-miR-4443, hsa-miR-4445-3p, hsa-miR-4446-3p, hsa-miR-4446-5p, hsa-miR-4447, hsa-miR-4448, hsa-miR-4456, hsa-miR-4457, hsa-miR-4458, hsa-miR-4467, hsa-miR-4469, hsa-miR-4472, hsa-miR-4474-3p, hsa-miR-4475, hsa-miR-4478, hsa-miR-4479, hsa-miR-448, hsa-miR-4481, hsa-miR-4486, hsa-miR-4487, hsa-miR-4488, hsa-miR-4489, hsa-miR-4495, hsa-miR-4496, hsa-miR-449c-5p,
hsa-miR-4500, hsa-miR-4505, hsa-miR-450a-1-3p, hsa-miR-450b-5p, hsa-miR-4510, hsa-miR-4514, hsa-miR-4516, hsa-miR-4517, hsa-miR-4519, hsa-miR-4520-2-3p, hsa-miR-4520-3p, hsa-miR-4524a-3p, hsa-miR-4525, hsa-miR-4526, hsa-miR-4529-5p, hsa-miR-4530, hsa-miR-4531, hsa-miR-4534, hsa-miR-4536-5p, hsa-miR-455-5p, hsa-miR-4633-3p, hsa-miR-4635, hsa-miR-4640-5p, hsa-miR-4641, hsa-miR-4645-5p,
hsa-miR-4646-3p, hsa-miR-4652-3p, hsa-miR-4652-5p, hsa-miR-4659a-3p, hsa-miR-4659b-3p, hsa-miR-4661-3p, hsa-miR-4665-5p, hsa-miR-4666a-3p, hsa-miR-4667-3p, hsa-miR-4668-3p, hsa-miR-4668-5p, hsa-miR-4673, hsa-miR-4675, hsa-miR-4680-5p, hsa-miR-4683, hsa-miR-4685-3p, hsa-miR-4687-3p, hsa-miR-4687-5p, hsa-miR-4689, hsa-miR-4691-3p, hsa-miR-4692, hsa-miR-4695-5p, hsa-miR-4696, hsa-miR-4697-5p, hsa-miR-4698,
hsa-miR-4699-3p, hsa-miR-4703-3p, hsa-miR-4705, hsa-miR-4706, hsa-miR-4708-5p, hsa-miR-4710, hsa-miR-4713-5p, hsa-miR-4716-3p, hsa-miR-4719, hsa-miR-4721, hsa-miR-4722-5p, hsa-miR-4723-3p, hsa-miR-4723-5p, hsa-miR-4724-5p, hsa-miR-4725-5p, hsa-miR-4726-3p, hsa-miR-4726-5p, hsa-miR-4728-5p, hsa-miR-4731-5p, hsa-miR-4732-3p, hsa-miR-4738-3p, hsa-miR-4739, hsa-miR-4741, hsa-miR-4745-5p, hsa-miR-4749-5p,
hsa-miR-4750-3p, hsa-miR-4753-5p, hsa-miR-4755-5p, hsa-miR-4756-5p, hsa-miR-4757-5p, hsa-miR-4763-3p, hsa-miR-4765, hsa-miR-4766-5p, hsa-miR-4768-3p, hsa-miR-4768-5p, hsa-miR-4770, hsa-miR-4775, hsa-miR-4779, hsa-miR-4780, hsa-miR-4781-5p, hsa-miR-4782-5p, hsa-miR-4784, hsa-miR-4786-3p, hsa-miR-4789-5p, hsa-miR-4795-5p, hsa-miR-4797-5p, hsa-miR-4802-5p, hsa-miR-483-3p, hsa-miR-483-5p, hsa-miR-484,
hsa-miR-485-5p, hsa-miR-490-3p, hsa-miR-494-3p, hsa-miR-497-5p, hsa-miR-5000-5p, hsa-miR-5002-3p, hsa-miR-5006-3p, hsa-miR-5007-5p, hsa-miR-500a-5p, hsa-miR-501-5p, hsa-miR-5010-3p, hsa-miR-5010-5p, hsa-miR-5011-5p, hsa-miR-504-3p, hsa-miR-504-5p, hsa-miR-506-5p, hsa-miR-507, hsa-miR-5089-5p, hsa-miR-509-3-5p, hsa-miR-509-5p, hsa-miR-511-3p, hsa-miR-512-3p, hsa-miR-512-5p, hsa-miR-513a-3p, hsa-miR-513c-3p,
hsa-miR-518c-5p, hsa-miR-5190, hsa-miR-5193, hsa-miR-5194, hsa-miR-520a-5p, hsa-miR-520d-5p, hsa-miR-520g-3p, hsa-miR-520h, hsa-miR-521, hsa-miR-524-5p, hsa-miR-525-5p, hsa-miR-532-3p, hsa-miR-539-5p, hsa-miR-541-3p, hsa-miR-542-3p, hsa-miR-548a-5p, hsa-miR-548aa, hsa-miR-548ab, hsa-miR-548ac, hsa-miR-548ad-5p, hsa-miR-548ae-3p, hsa-miR-548ae-5p, hsa-miR-548ah-3p, hsa-miR-548aj-3p, hsa-miR-548ak,
hsa-miR-548al, hsa-miR-548am-3p, hsa-miR-548am-5p, hsa-miR-548ap-3p, hsa-miR-548ap-5p, hsa-miR-548aq-3p, hsa-miR-548aq-5p, hsa-miR-548ar-5p, hsa-miR-548as-5p, hsa-miR-548au-5p, hsa-miR-548ay-5p, hsa-miR-548az-5p, hsa-miR-548b-5p, hsa-miR-548bb-3p, hsa-miR-548bb-5p, hsa-miR-548c-5p, hsa-miR-548d-3p, hsa-miR-548d-5p, hsa-miR-548e-5p, hsa-miR-548h-3p, hsa-miR-548h-5p, hsa-miR-548i, hsa-miR-548j-3p, hsa-miR-548j-5p, hsa-miR-548l,
hsa-miR-548n, hsa-miR-548o-5p, hsa-miR-548t-3p, hsa-miR-548t-5p, hsa-miR-548w, hsa-miR-548x-3p, hsa-miR-548y, hsa-miR-548z, hsa-miR-557, hsa-miR-558, hsa-miR-5580-3p, hsa-miR-5582-5p, hsa-miR-5583-3p, hsa-miR-5584-5p, hsa-miR-5586-3p, hsa-miR-5586-5p, hsa-miR-5587-3p, hsa-miR-559, hsa-miR-5591-5p, hsa-miR-561-3p, hsa-miR-568, hsa-miR-5683, hsa-miR-5693, hsa-miR-5698, hsa-miR-5701,
hsa-miR-5703, hsa-miR-5706, hsa-miR-571, hsa-miR-572, hsa-miR-574-5p, hsa-miR-577, hsa-miR-5787, hsa-miR-589-3p, hsa-miR-590-3p, hsa-miR-592, hsa-miR-595, hsa-miR-597-5p, hsa-miR-599, hsa-miR-603, hsa-miR-605-3p, hsa-miR-606, hsa-miR-607, hsa-miR-6073, hsa-miR-6075, hsa-miR-6085, hsa-miR-6086, hsa-miR-6088, hsa-miR-6124, hsa-miR-6127, hsa-miR-6128,
hsa-miR-6129, hsa-miR-6130, hsa-miR-6131, hsa-miR-6132, hsa-miR-6133, hsa-miR-6134, hsa-miR-615-3p, hsa-miR-615-5p, hsa-miR-619-5p, hsa-miR-624-3p, hsa-miR-625-5p, hsa-miR-626, hsa-miR-629-3p, hsa-miR-631, hsa-miR-640, hsa-miR-644a, hsa-miR-647, hsa-miR-648, hsa-miR-6499-3p, hsa-miR-650, hsa-miR-6500-3p, hsa-miR-6500-5p, hsa-miR-6501-5p, hsa-miR-6504-3p, hsa-miR-6506-5p,
hsa-miR-6508-3p, hsa-miR-6509-5p, hsa-miR-651-3p, hsa-miR-6511a-5p, hsa-miR-6512-3p, hsa-miR-6513-5p, hsa-miR-6516-3p, hsa-miR-652-3p, hsa-miR-652-5p, hsa-miR-654-5p, hsa-miR-661, hsa-miR-664b-5p, hsa-miR-665, hsa-miR-670-5p, hsa-miR-6715b-5p, hsa-miR-6719-3p, hsa-miR-6720-5p, hsa-miR-6722-3p, hsa-miR-6726-5p, hsa-miR-6730-3p, hsa-miR-6731-5p, hsa-miR-6733-3p, hsa-miR-6734-3p, hsa-miR-6734-5p, hsa-miR-6738-5p,
hsa-miR-6742-5p, hsa-miR-6744-3p, hsa-miR-6744-5p, hsa-miR-6745, hsa-miR-6746-5p, hsa-miR-6748-5p, hsa-miR-6749-3p, hsa-miR-6750-5p, hsa-miR-6751-5p, hsa-miR-6754-3p, hsa-miR-6754-5p, hsa-miR-6755-3p, hsa-miR-6756-5p, hsa-miR-6758-3p, hsa-miR-6759-3p, hsa-miR-6760-3p, hsa-miR-6762-3p, hsa-miR-6762-5p, hsa-miR-6764-3p, hsa-miR-6764-5p, hsa-miR-6766-5p, hsa-miR-6768-3p, hsa-miR-6768-5p, hsa-miR-6769a-5p, hsa-miR-6769b-3p,
hsa-miR-6769b-5p, hsa-miR-6770-5p, hsa-miR-6772-3p, hsa-miR-6777-5p, hsa-miR-6778-3p, hsa-miR-6778-5p, hsa-miR-6779-5p, hsa-miR-6780a-5p, hsa-miR-6780b-3p, hsa-miR-6783-5p, hsa-miR-6785-5p, hsa-miR-6788-5p, hsa-miR-6790-3p, hsa-miR-6791-5p, hsa-miR-6793-3p, hsa-miR-6794-5p, hsa-miR-6795-3p, hsa-miR-6796-5p, hsa-miR-6797-5p, hsa-miR-6798-5p, hsa-miR-6799-5p, hsa-miR-6800-3p, hsa-miR-6800-5p, hsa-miR-6802-3p, hsa-miR-6802-5p,
hsa-miR-6803-5p, hsa-miR-6807-5p, hsa-miR-6808-5p, hsa-miR-6809-5p, hsa-miR-6810-5p, hsa-miR-6813-3p, hsa-miR-6813-5p, hsa-miR-6815-5p, hsa-miR-6816-3p, hsa-miR-6817-3p, hsa-miR-6818-5p, hsa-miR-6821-3p, hsa-miR-6822-3p, hsa-miR-6822-5p, hsa-miR-6824-3p, hsa-miR-6824-5p, hsa-miR-6825-5p, hsa-miR-6826-3p, hsa-miR-6826-5p, hsa-miR-6829-5p, hsa-miR-6830-5p, hsa-miR-6832-3p, hsa-miR-6833-3p, hsa-miR-6834-5p, hsa-miR-6835-3p,
hsa-miR-6836-5p, hsa-miR-6838-5p, hsa-miR-6839-5p, hsa-miR-6840-3p, hsa-miR-6842-3p, hsa-miR-6845-5p, hsa-miR-6846-3p, hsa-miR-6846-5p, hsa-miR-6847-5p, hsa-miR-6848-5p, hsa-miR-6849-3p, hsa-miR-6851-5p, hsa-miR-6855-5p, hsa-miR-6856-3p, hsa-miR-6858-5p, hsa-miR-6859-3p, hsa-miR-6865-5p, hsa-miR-6867-3p, hsa-miR-6867-5p, hsa-miR-6868-3p, hsa-miR-6870-5p, hsa-miR-6872-3p, hsa-miR-6873-3p, hsa-miR-6875-3p, hsa-miR-6875-5p,
hsa-miR-6876-3p, hsa-miR-6877-5p, hsa-miR-6878-3p, hsa-miR-6878-5p, hsa-miR-6880-5p, hsa-miR-6881-5p, hsa-miR-6883-5p, hsa-miR-6884-5p, hsa-miR-6885-5p, hsa-miR-6887-3p, hsa-miR-6888-5p, hsa-miR-6889-5p, hsa-miR-6891-5p, hsa-miR-6893-5p, hsa-miR-6894-5p, hsa-miR-6895-3p, hsa-miR-7-5p, hsa-miR-7106-3p, hsa-miR-7106-5p, hsa-miR-7108-5p, hsa-miR-7109-5p, hsa-miR-7110-3p, hsa-miR-7111-5p, hsa-miR-7113-3p, hsa-miR-7113-5p,
hsa-miR-7151-3p, hsa-miR-7158-3p, hsa-miR-7160-5p, hsa-miR-7162-3p, hsa-miR-718, hsa-miR-744-3p, hsa-miR-744-5p, hsa-miR-758-3p, hsa-miR-760, hsa-miR-764, hsa-miR-765, hsa-miR-766-3p, hsa-miR-766-5p, hsa-miR-769-3p, hsa-miR-7703, hsa-miR-7843-3p, hsa-miR-7845-5p, hsa-miR-7849-3p, hsa-miR-7852-3p, hsa-miR-7855-5p, hsa-miR-8055, hsa-miR-8057, hsa-miR-8062, hsa-miR-8064, hsa-miR-8065,
hsa-miR-8085, hsa-miR-8485, hsa-miR-873-5p, hsa-miR-875-3p, hsa-miR-875-5p, hsa-miR-877-3p, hsa-miR-885-5p, hsa-miR-887-5p, hsa-miR-890, hsa-miR-891a-3p, hsa-miR-9-5p, hsa-miR-920, hsa-miR-921, hsa-miR-922, hsa-miR-92a-2-5p, hsa-miR-92a-3p, hsa-miR-92b-3p, hsa-miR-935, hsa-miR-939-5p, hsa-miR-940, hsa-miR-9500, hsa-miR-96-5p, hsa-miR-98-3p, hsa-miR-98-5p
